cardiovascular system disease
Homo sapiens, DISEASES (Jensen lab), knowledge channel; confidence from 1 to 5

A disease of anatomical entity which occurs in the blood, heart, blood vessels or the lymphatic system that passes nutrients (such as amino acids and electrolytes), gases, hormones, blood cells or lymph to and from cells in the body to help fight diseases and help stabilize body temperature and pH to maintain homeostasis.

Identifier: DOID:1287
Synonyms: cardiovascular disease; cardiovascular diseases; disease of subdivision of hemolymphoid system
Parent terms: is a disease of anatomical entity
Child terms with annotated genes: autoimmune disease of cardiovascular system (4); cardiovascular organ benign neoplasm (16); heart disease (254); cardiovascular cancer (2); vascular disease (200); Cardiovascular Abnormalities (123)

Genes annotated directly (5):
- MFGE8 (milk fat globule EGF and factor V/VIII domain containing): confidence 4, AmyCo
- NPPA (natriuretic peptide A): confidence 4, AmyCo; UniProtKB-KW | confidence 5, MedlinePlus
- SAA1 (serum amyloid A1): confidence 3, AmyCo | confidence 4, AmyCo
- SAA2 (serum amyloid A2): confidence 3, AmyCo | confidence 4, AmyCo
- TTR (transthyretin): confidence 4, AmyCo | confidence 5, MedlinePlus

Genes annotated directly: confidence 4, UniProtKB-KW (75):
PPCS TBX5 TSFM IPO8 ACADVL GATA4 MTO1 CITED2 RAF1 TMPO PSEN1 RRAGD MAP2K2 MAP2K1 SCO2 FHOD3 LPA FOXE3 MYPN EMD LAMA4 GATAD1 PSEN2 PPP1R13L SHMT2
GATA6 CDH2 CAP2 CRYAB AGK RNF220 MYO6 FKTN EYA4 SLC6A6 GTPBP3 NDUFB11 DNAJC19 KLHL24 KIF20A AARS2 TLL1 APOB SGCD COL3A1 VEZF1 GRM7 LDLRAP1 MFAP5 RSAD2
ABCA1 ZFHX3 LOX FKRP CETP OPA1 GET3 SDHA TGFB2 THSD4 SLC25A4 BGN BRAF KRAS ALPK3 APOBR ZFPM2 FNIP1 MT-ATP6 MT-ATP8 MT-CYB APOA1 RRAGC MYLK2 CORIN

Genes annotated directly: confidence 5, MedlinePlus | confidence 4, UniProtKB-KW (86):
KCNE1, CTNNA3, MYOZ2, PRKAG2, KCNJ5, SCN4B, CAV3, AKAP9, FLNC, PRDM16, CALM3, SCN2B, LMOD2, PKP2, KCNQ1, ACTA2, TNNI3K, ANK2, TGFBR2, VCL, MYL4, DSC2, SNTA1, DSG2, KCND3,
DES, TCAP, KCNE2, MYZAP, TGFB3, MIB1, MYL2, GJA5, JUP, TBX20, TMEM43, MYBPC3, RYR2, TAFAZZIN, CALM1, CALM2, GPD1L, CSRP3, MYH11, FLII, CACNA1C, LMNA, ACTN2, DSP, ABCC9,
TNNT2, TNNI3, CALR3, SMAD3, PLN, RPL3L, JPH2, RBM20, SCN3B, ACTC1, TTN, TGFBR1, BAG5, NUP155, MYLK, DTNA, SCN5A, NEXN, TNNC1, KCNH2, CACNB2, HCN4, BAG3, KCNE3, MYH7,
SCN1B, KCNA5, KCNJ2, DMD, LDB3, NKX2-5, PRKG1, TPM1, MYH6, FBN1, MYL3

Genes annotated directly: confidence 5, MedlinePlus (54):
- ABCC6 (ATP binding cassette subfamily C member 6)
- ACVRL1 (activin A receptor like type 1)
- ADA2 (adenosine deaminase 2)
- AGT (angiotensinogen)
- AGTR1 (angiotensin II receptor type 1)
- ATP2B1 (ATPase plasma membrane Ca2+ transporting 1)
- BMPR1B (bone morphogenetic protein receptor type 1B)
- BMPR2 (bone morphogenetic protein receptor type 2)
- CACNA2D1 (calcium voltage-gated channel auxiliary subunit alpha2delta 1)
- CASQ2 (calsequestrin 2)
- CAV1 (caveolin 1)
- CBLN2 (cerebellin 2 precursor)
- CCM2 (CCM2 scaffold protein)
- CTNNB1 (catenin beta 1)
- EDNRA (endothelin receptor type A)
- EIF2AK4 (eukaryotic translation initiation factor 2 alpha kinase 4)
- ELN (elastin)
- ENG (endoglin)
- ENPP1 (ectonucleotide pyrophosphatase/phosphodiesterase 1)
- FLNA (filamin A)
- FZD4 (frizzled class receptor 4)
- GDF2 (growth differentiation factor 2)
- GNAQ (G protein subunit alpha q)
- HLA-B (major histocompatibility complex, class I, B)
- KCNE5 (potassium voltage-gated channel subfamily E regulatory subunit 5)
- KCNJ8 (potassium inwardly rectifying channel subfamily J member 8)
- KCNK3 (potassium two pore domain channel subfamily K member 3)
- KIF11 (kinesin family member 11)
- KRIT1 (KRIT1 ankyrin repeat containing)
- LIFR (LIF receptor subunit alpha)
- LRP5 (LDL receptor related protein 5)
- MYLK3 (myosin light chain kinase 3)
- NDP (norrin cystine knot growth factor NDP)
- NOS2 (nitric oxide synthase 2)
- NOS3 (nitric oxide synthase 3)
- NRAP (nebulin related anchoring protein)
- PDCD10 (programmed cell death 10)
- PLEKHM2 (pleckstrin homology and RUN domain containing M2)
- PPA2 (inorganic pyrophosphatase 2)
- PTGIS (prostaglandin I2 synthase)
- RANGRF (RAN guanine nucleotide release factor)
- RNF213 (ring finger protein 213)
- SELE (selectin E)
- SLMAP (sarcolemma associated protein)
- SMAD4 (SMAD family member 4)
- SMAD9 (SMAD family member 9)
- STING1 (stimulator of interferon response cGAMP interactor 1)
- TECRL (trans-2,3-enoyl-CoA reductase like)
- TEK (TEK receptor tyrosine kinase)
- TFAP2B (transcription factor AP-2 beta)
- TRPM4 (transient receptor potential cation channel subfamily M member 4)
- TSPAN12 (tetraspanin 12)
- VHL (von Hippel-Lindau tumor suppressor)
- ZNF408 (zinc finger protein 408)

Further genes annotated to more specific terms (169):
A2ML1, AAMP, ABCA2, ABCB7, ABHD11, ACAD9, ACVR2B, ADAMTS2, ADAMTSL2, ADGRE2, AEBP1, AGRN, AKT1, ANGPT1, APCS, APOE, APP, ATM, B2M, B3GALT6, B4GALT7, BAZ1B, BCL7B, BCOR, BUD23,
C1R, C1S, CCND1, CFAP45, CFAP52, CFAP53, CFC1, CHST14, CIROP, CIROZ, CLDN3, CLDN4, CLIP2, CLU, COL12A1, COL1A1, COL1A2, COL4A1, COL5A1, COL5A2, COMT, CRELD1, CST3, CXCR4, DAND5,
DBH, DCAF17, DNAH11, DNAH5, DNAI1, DNAJC30, DSE, EHMT1, EIF4H, F12, FCRL4, FGD1, FGFR3, FKBP14, FKBP6, FOXH1, FZD9, GALNT11, GDF1, GLA, GPC1, GPC3, GPC4, GTF2I, GTF2IRD1,
GTF2IRD2, HLA-DPB1, HS3ST6, hsa-miR-590-5p, HSPG2, IRF4, ITM2B, ITPKC, JAG1, KAT6B, KLLN, KNG1, LAMP2, LAT2, LEFTY2, LIG4, LIMK1, LZTR1, MAF, METTL27, MKKS, MLXIPL, MMP21, MNS1, MT-ND1,
MT-ND4, MT-ND5, MT-ND6, MT-TH, MT-TL1, MT-TV, MYD88, MYOF, NAT10, NCF1, NODAL, NOTCH2, NOTCH3, NRAS, NSUN5, OFD1, PIGA, PIK3CA, PKD1L1, PLCG2, PLG, PLOD1, PNPO, PRDM5, PTEN,
PTPN11, PWWP3A, RASA2, RECQL4, RFC2, RIT1, RRAS, SCN9A, SDC1, SDC2, SDC3, SDHB, SDHC, SDHD, SEC23B, SERPINA3, SERPING1, SESN1, SGO1, SHOX, SHROOM3, SLC22A5, SLC2A10, SLC39A13, SMAD2,
SMARCAL1, SOS1, SOS2, SP110, SRCAP, STX1A, TBL2, TBX1, THBS2, TMEM270, TNXB, TRIM50, TSC1, TSC2, TXNL4A, VPS37D, WWP1, ZIC3, ZNF469
